Organism: Candida albicans SC5314
Source: Gene Ontology annotations
Aspect: molecular function
Evidence codes: IBA biological aspect of ancestor; IMP mutant phenotype; ISS sequence or structural similarity

Genes annotated directly (1):
- GCN2 (serine/threonine-protein kinase): enables, IMP PMID:16215176; ISS PMID:16215176; IBA

GO term: eukaryotic translation initiation factor 2alpha kinase activity
Catalysis of the reaction: ATP + [eukaryotic translation initiation factor 2 alpha subunit] = ADP + [eukaryotic translation initiation factor 2 alpha subunit] phosphate.
Identifier: GO:0004694
Parent terms: is a protein serine/threonine kinase activity
